# abnormally decreased number of germ cell

Organism: Xenopus laevis
Source: Xenbase phenotype annotations

The presence of a reduced number of germ cell.

Genes whose perturbation gives this phenotype (1):
- nanos1.L (nanos homolog 1 L homeolog): morpholino injection PMID:22399685

Identifier: XPO:0131202
Synonyms: Reduced number of germ cell
